Relations of Homo sapiens GIMAP1 in curated interaction databases, through Pathway Commons

GIMAP1 interacts with AQP6 (IntAct/BioGRID) [PMID 32296183]; ARL13B (IntAct/BioGRID) [PMID 32296183]; BIK (IntAct) [PMID 32296183]; BLCAP (IntAct/BioGRID) [PMID 32296183]; CD79A (IntAct/BioGRID) [PMID 32296183]; CLEC10A (IntAct/BioGRID) [PMID 32296183]; CPLX4 (IntAct/BioGRID) [PMID 32296183]; CREB3L1 (IntAct/BioGRID) [PMID 32296183]; CST4 (IntAct/BioGRID) [PMID 28514442]; EBP (IntAct/BioGRID) [PMID 32296183]; ELOVL4 (IntAct/BioGRID) [PMID 32296183]; ERGIC3 (IntAct/BioGRID) [PMID 32296183]; ERVFRD-1 (IntAct) [PMID 32296183]; FAM174A (IntAct/BioGRID) [PMID 32296183]; FAM209A (IntAct/BioGRID) [PMID 32296183]; FCGR2A (IntAct/BioGRID) [PMID 32296183]; GJA8 (IntAct/BioGRID) [PMID 32296183]; HSD17B11 (IntAct/BioGRID) [PMID 32296183]; IL3RA (IntAct/BioGRID) [PMID 32296183]; JAGN1 (IntAct/BioGRID) [PMID 32296183]; LAMP2 (IntAct) [PMID 32814053]; MFSD14B (IntAct/BioGRID) [PMID 32296183]; MGST3 (IntAct/BioGRID) [PMID 32296183]; MINPP1 (IntAct/BioGRID) [PMID 28514442, 33961781]; PRR5 (BioGRID) [PMID 33961781].
GIMAP1 interacts with PTGES (IntAct/BioGRID) [PMID 32296183]; REEP4 (IntAct/BioGRID) [PMID 32296183]; RMDN3 (IntAct/BioGRID) [PMID 32296183]; SAR1A (IntAct) [PMID 32296183]; SCN3B (IntAct/BioGRID) [PMID 32296183]; SH3GLB1 (IntAct) [PMID 32814053]; SLC10A6 (IntAct/BioGRID) [PMID 32296183]; SLC14A1 (IntAct/BioGRID) [PMID 32296183]; SLC18A1 (IntAct/BioGRID) [PMID 32296183]; STOM (IntAct/BioGRID) [PMID 32296183]; STX1A (IntAct/BioGRID) [PMID 32296183]; THAP4 (IntAct/BioGRID) [PMID 32296183]; TM4SF19 (IntAct/BioGRID) [PMID 32296183]; TMEM101 (IntAct/BioGRID) [PMID 32296183]; TMEM14B (IntAct/BioGRID) [PMID 32296183]; TMEM35A (IntAct/BioGRID) [PMID 32296183]; TMEM45B (IntAct/BioGRID) [PMID 32296183]; TMEM79 (IntAct/BioGRID) [PMID 32296183]; TMX1 (IntAct/BioGRID) [PMID 32296183]; TMX2 (IntAct/BioGRID) [PMID 32296183]; ZDHHC15 (IntAct/BioGRID) [PMID 32296183]; ZFYVE27 (IntAct/BioGRID) [PMID 32296183].